Organism: Homo sapiens
Source: ChEA3 tissue library, ovary
Content: genes co-expressed with the factor in samples of this tissue

Co-expressed genes (300):
RP11-1166P10.6, BRINP1, OPN1MW, RPL19P20, TMEM74B, RP11-96L14.8, MTCO1P54, LMAN1L, PES1P1, RABEPKP1, RP11-640N20.6, SPMIP9, OR8A2P, KCNK16, MTCYBP11, RP1-20N18.4, RP4-614C10.5, RP11-475I24.7, RP11-497J7.2, OR6N1, ABCD1P4, OR4K3, GS1-388B5.4, ABC7-481722F1.1, NEU2,
BNIP3P20, RP11-349A22.2, IPPKP1, DNM1P30, RP11-528A10.1, PSMC1P6, ANKRD54P1, AC079781.8, OR11Q1P, RP11-545A16.3, ASS1P4, OR5L1, RP11-74E24.2, RPS4XP4, FKBP4P7, RP11-529H20.3, AC136289.1, EIF4A2P5, DUX4L34, ACP7, CNPY4, RP11-292B8.2, ARHGAP36, RP11-440I14.4, CHRNA3,
AC017104.4, MICOS10-NBL1, NARS1P2, ST8SIA3, KRT19P3, EIF4BP8, IGSF21, RP11-12M9.3, CDCP2, LRIT2, FTLP10, SLC25A1P3, HSDL1, TPT1P12, ARL2BPP3, RBPMS2P1, CACNG2, RCC2P5, PPP1R26P4, PABPC1P13, TSPY5P, OR1F12P, RP11-434I12.5, RP11-298C3.2, UBE2QL1,
RP11-356O24.1, PROKR1, RP11-30M20.1, PLN, ADH5P3, TUBBP6, AC004899.3, UNGP3, GRIN1, IGKV1D-12, ERICH4, MRPL9P1, TSGA10IP, H2BC16P, FAM186B, RP11-552J9.14, RP11-167N4.5, MAPK8IP2, RP11-261C10.7, RP11-56P9.10, RP11-638L3.4, RAB5B, OR9G9, AC125238.3, CTRB2,
CTD-2550O8.7, RP11-820K3.2, IL40, HSFX2, PKD2, PPARGC1B, RP11-109P14.2, RP3-359N14.1, RP5-988G15.1, RP11-402P6.9, MAPK14, RP11-345J4.3, KLK2, RP3-382I10.3, TRGV9, PRSS40A, C5AR2, AC020983.5, CEACAMP11, CDH26, NACA2, FCER2, PPP6R1, TAAR8, ZKSCAN7,
OR8B3, NANOGP7, TRIM26, OR4A21P, ZBTB4, RNF113B, PSAT1P4, CH17-125A10.1, DNAAF6, TPRN, TMBIM7P, PCGF6, TNR, RPL26P19, GS1-590J6.2, FAM234A, FAM222A, DLGAP4, HOXC4, FAM24A, BLACE, AC000077.2, LPAR5, TRIM56, RPGR,
RP11-434D2.9, ALG1L2, POLR2J4, YBX1P4, RPL7P22, AMZ2P1, RP11-347C12.3, FMN1, NLK, ZNF677, LARP1BP2, PRAMENP, AC090283.3, CCNB3P1, AC068491.3, AUH, NOTO, HSPB9, RP4-791K14.2, RP11-56P9.8, RP11-128B16.5, HAND2, RNFT2, IGSF1, RBM8B,
CD300LG, REG4, RP11-644F5.15, ARID5A, SYBU, AC002985.3, CTD-2027I19.2, CTB-60B18.23, CCL15, RP11-76E16.2, RP11-402L1.12, IQCE, INKA2, FRMD3, EPHA6, CERKL, RPL5P1, LYPLA2P2, RP11-10D7.5, ACVR1, FOXA1, RLN1, DDX3P3, BRD7P6, TMIE,
RP11-390K5.1, PPFIBP2, WDR31, CRX, ZNF485, HEYL, RP11-566K19.9, OR4F16, OR4F29, SLC25A44, ST3GAL1P1, RAD54L2, FAM74A4, ZGPAT, DAGLA, CEACAM19, CHD3, LTO1, ARMC3, RP11-54D18.2, GARIN5A, LEMD3, TMEM86A, RP11-164C12.1, HRH2,
RAB15, SHH, RP11-214N16.2, ABC7-42418200C9.1, IGKV2OR22-4, AGAP13P, AC064836.3, NMUR1, RP11-81A22.5, TMEM231, RP11-542C16.2, INSRR, RP11-73M18.11, SNTG1, LRRC37A5P, FEZ1, PRR9, RWDD4P1, HEXIM1, HSPA8P5, KCNRG, RP11-86K22.1, PPIAP13, PCGF7P, CH17-60O17.7,
SOST, HMGA2, CTD-2272G21.2, FOXD4L6, KCTD19, BEND3P3, RSBN1L, METRNL, IFNA6, HOXC6, MGC2752, DISC1, CA8, OR1J4, ETV7, RP11-561C5.4, SVOP, PLA2G7, DCST2, RPH3A, MEF2A, RP1-296G17.3, C22orf15, AL353662.1, CTD-2542C24.2,
AC068044.1, SALL4P2, TIGD3, MOGAT3, AC004980.10, ABCG4, RP11-798K23.3, ARPIN, FAM163A, CENPB, APPBP2, STYXL2, SLC35G5, KRT18P16, RP11-74M13.5, A4GALT, GPRASP1, DOC2GP, FBXO46, LHX5, PLA2G12AP1, MOXD2P, PLEKHM3, FAM149B1P1, SEPHS1

Transcription factor: SETDB1 (SET domain bifurcated histone lysine methyltransferase 1)
